Organism: Sus scrofa
Source: TISSUES (Jensen lab), knowledge channel; confidence from 1 to 5
Aspect: BrendaTissueOBO

Genes annotated directly (1):
- PGRMC1 (progesterone receptor membrane component 1): confidence 4, UniProtKB-RC

Further genes annotated to more specific terms (3):
- AGTR1 (angiotensin II receptor type 1)
- CAMK2D (calcium/calmodulin dependent protein kinase II delta)
- MYH11 (myosin heavy chain 11)

Term: vascular smooth muscle
Identifier: BTO:0001431
Parent terms: is a smooth muscle; part of vascular system
Child terms with annotated genes: aortic smooth muscle (3)
